Phenotype: abnormal parental behavior
Species: Mus musculus
Database: Mouse Genome Informatics, Mammalian Phenotype annotations of single-gene genotypes
Description: altered behavior of animals that affects the ability of offspring to survive
Identifier: MP:0002068
Synonyms: abnormal parental behaviour; neurological/behavioral: parental behavior anomalies; neurological/behavioural: parental behaviour anomalies
Parent terms: is a abnormal social/conspecific interaction behavior
Child terms with annotated genes: abnormal nest building behavior (43); abnormal maternal behavior (135); abnormal paternal behavior (2)

Genes whose perturbation gives this phenotype (7):
- Fosb (Fos B proto-oncogene, AP-1 transcription factor subunit): Fosb<tm1Meg>/Fosb<tm1Meg> PMID:8706134
- Gabrb3 (GABRB3, gamma-aminobutyric acid type A receptor subunit beta 3): Gabrb3<tm1Geh>/Gabrb3<tm1Geh> PMID:9108119
- Myo7a (myosin VIIA): Myo7a<sh1-8J>/Myo7a<sh1-8J>
- Ptpra (protein tyrosine phosphatase receptor type A): Ptpra<tm1Sap>/Ptpra<tm1Sap> PMID:10339427
- Selenop (selenoprotein P): Selenop<tm1Rfb>/Selenop<tm1Rfb> PMID:12574155
- Sox1 (SRY (sex determining region Y)-box 1): Sox1<tm1Vep>/Sox1<tm1Vep> PMID:9512512; Sox1<tm2Vep>/Sox1<tm2Vep> PMID:15882093
- Zeb1 (zinc finger E-box binding homeobox 1): Zeb1<Tw>/Zeb1<+> PMID:13539273

Further genes annotated to more specific terms (172):
Adcy3, Adcyap1, Adgrl1, Aebp1, Afap1, alp, Ambp, Anxa4, ap, Ap3b1, Apc, Aplnr, Apoe, Arv1, Atp13a2, Bdnf, Bex3, Cacna1a, Cacng8, Cadps2, Camk2b, Ccdc157, Ccnd1, Cdh23, Cdkl5,
Chd7, Chst8, cir, Cntnap2, Col5a2, Cort, Crebbp, Crebrf, Crtc1, Cspg5, Ctnna2, Cux1, Cyp19a1, Ddc, dde, Dgcr8, Dgki, Dlg4, Dock7, Dscam, Dux, Dvl1, Edaradd, eob, Epha4,
Espn, Esr1, Fign, Fmn2, Foxb1, Fyn, Gabra1, Gabrd, Gatad2b, Gena151, Glb1, Glrb, Gnal, Gnb1, Gng8, Gpr88, Gprasp2, Grb7, Grin1, Grm1, Gtf2ird1, Hivep2, Hmga2, Hnf4g, Hoxb2,
Hr, hubb, Hyal2, Iglon5, Ing1, Inhbb, Irs4, ita, Kalrn, Kcnj6, Kcnt1, Khdrbs1, Krt71, Ldoc1, Lgi4, Lrp4, Lrrc7, lz, M4.8.4Djba, Magel2, Map6, Mbd2, Mbp, Mcoln3, Mecp2,
Mest, Mgat2, Mgat5, Mitf, Mocos, Mpzl3, Mybl1, Myt1l, Nags, Ndufs4, Nek8, Neurl1a, Nmbr, Nos1, Npas3, Nr2e1, Nrxn1, Nsdhl, Oca2, Ocln, Oxt, Oxtr, Pah, Pcdh15, Peg3,
Per2, Pex5l, Plin2, pn, Prlr, Ptprf, Rims1, Rims2, Rora, Scn1a, Sftpb, Sh3rf2, Shank1, Shank2, Shank3, Sirt1, Sirt6, Slc12a2, Slc35c1, Slc6a3, Slc7a7, Snap91, snthr, snthr2, sps,
Spta1, Tbx15, Tfap2a, Thpr, Thra, Tmie, Tnfsf11, Tph2, Tpst1, Tuba1a, Tusc2, Ube2q1, Ube3a, Ube3b, Usp46, vc, Vmn2r65, Vrk3, Whrn, Wt, Xrcc5, Xrcc6
